Term: ICD10:C90
Species: Homo sapiens
Database: DISEASES (Jensen lab), knowledge channel; confidence from 1 to 5

Genes annotated directly: confidence 5, MedlinePlus (9):
- AAMP (angio associated migratory cell protein)
- BRAF (B-Raf proto-oncogene, serine/threonine kinase)
- CCND1 (cyclin D1)
- FCRL4 (Fc receptor like 4)
- FGFR3 (fibroblast growth factor receptor 3)
- IRF4 (interferon regulatory factor 4)
- LIG4 (DNA ligase 4)
- MAF (MAF bZIP transcription factor)
- PWWP3A (PWWP domain containing 3A, DNA repair factor)
